Disease: dermatopathia pigmentosa reticularis
Species: Rattus norvegicus
Database: Alliance of Genome Resources disease annotations
Description: An ectodermal dysplasia characterized by reticulate hyperpigmentation, noncicatricial alopecia, and onychodystrophy that has material basis in heterozygous mutation in the KRT14 gene on chromosome 17q21.2.
Identifier: DOID:0111342
Synonyms: DPR
Parent terms: is a autosomal dominant disease; is a ectodermal dysplasia; is a nail disease; is a Hyperpigmentation; is a Skin Neoplasms; is a alopecia
Evidence codes: IEA electronic annotation

Associated genes (1):
- Krt14 (keratin 14): implicated via orthology, IEA based on KRT14 (Hsa)
